Gene list: Glycerol 3-phosphate
Species: Homo sapiens
Database: Harmonizome dataset HMDB Metabolites of Enzymes
Link: http://www.hmdb.ca/metabolites/HMDB00126
Set type: metabolite
Association: protein-metabolite associations by manual literature curation
Measurement: association by literature curation

Genes (16):
ADPRM, ESCO1, GDE1, GK, GK2, GK3, GK5, GPAM, GPAT2, GPAT3, GPAT4, GPCPD1, GPD1, GPD1L, GPD2, PGS1
